cone retinal bipolar cell
Danio rerio, FishEnrichr library Phenotype GeneRIF Predicted zscore

Set type: genes predicted for the term from their co-expression with genes already linked to it

Genes (71):
abrab, actl6a, alcamb, arf1, cap1, cd2ap, cebpa, cers2b, chrd, crabp2b, csad, cyp2aa9, dld, duox, efnb2b, enpp1, etv4, fbl, foxa3, fzd2, fzd7a, fzd7b, gpr183a, grna, havcr1,
hoxb1a, ifi30a, ism1, kiss1ra, krt8, lama1, lamb1a, lgals2a, lyn, mafba, mcamb, mfng, mpeg1.1, msna, mttp, myb, myo1cb, myog, otx2a, pax3b, pdzrn3a, pes1, plod3, rac2, rax,
rbmx, rgs2, sae1, slc3a2a, smo, snx5, spi1b, tbx16l, tcf7l1b, tfap2c, tfec, tll1, tnfb, tnfrsf1a, ttk, unc5b, vangl2, wnt3a, wnt5b, ybx1, zdhhc16a
